Gene list: PMC8070205 F8
Species: Homo sapiens
Database: Enrichr library PFOCR Pathways 2023
Study: PMC8070205
Set type: genes read from a pathway figure of a published paper
Resource: https://pfocr.wikipathways.org/

Genes (9):
- BRCA1 (BRCA1 DNA repair associated)
- CGAS (cyclic GMP-AMP synthase)
- MRE11 (MRE11 double strand break repair nuclease)
- PCNA (proliferating cell nuclear antigen)
- RAD50 (RAD50 double strand break repair protein)
- RAD51 (RAD51 recombinase)
- RIF1 (replication timing regulatory factor 1)
- STAT1 (signal transducer and activator of transcription 1)
- XPA (XPA, DNA damage recognition and repair factor)
